Organism: Homo sapiens
Source: TFLink, small- and large-scale evidence (part 4 of 4)

Targets, continued:
SIMC1, SIN3A, SIN3B, SIPA1, SIPA1L1, SIPA1L3, SIRAL1, SIRAL2, SIRPA, SIRPB1, SIRPB2, SIRPG, SIRT1, SIRT2, SIRT3, SIRT4, SIRT5, SIRT6, SIRT7, SIT1, SIVA1, SIX1, SIX2, SIX4, SIX5,
SIX6, SKA2, SKA3, SKAP1, SKI, SKIC3, SKIC8, SKIDA1, SKIL, SKOR2, SKP1, SKP2, SLA, SLA2, SLAIN1, SLAIN2, SLAMF1, SLAMF6, SLAMF8, SLBP, SLC10A2, SLC10A3, SLC10A4, SLC10A7, SLC11A2,
SLC12A1, SLC12A2, SLC12A5, SLC12A6, SLC12A8, SLC12A9, SLC13A3, SLC13A5, SLC14A1, SLC14A2, SLC15A1, SLC15A3, SLC15A4, SLC16A1, SLC16A10, SLC16A11, SLC16A13, SLC16A2, SLC16A3, SLC16A5, SLC16A6, SLC16A7, SLC17A3, SLC17A5, SLC17A7,
SLC17A8, SLC17A9, SLC18A1, SLC18A2, SLC18B1, SLC19A2, SLC19A3, SLC19A4P, SLC1A1, SLC1A2, SLC1A4, SLC1A5, SLC1A6, SLC20A1, SLC20A2, SLC22A11, SLC22A13, SLC22A14, SLC22A15, SLC22A16, SLC22A17, SLC22A2, SLC22A23, SLC22A24, SLC22A3,
SLC22A31, SLC22A4, SLC22A5, SLC22A8, SLC22A9, SLC23A1, SLC23A2, SLC23A3, SLC24A1, SLC24A2, SLC24A3, SLC24A4, SLC24A5, SLC25A1, SLC25A10, SLC25A11, SLC25A12, SLC25A13, SLC25A14, SLC25A15, SLC25A16, SLC25A17, SLC25A18, SLC25A19, SLC25A2,
SLC25A20, SLC25A22, SLC25A23, SLC25A24, SLC25A25, SLC25A27, SLC25A28, SLC25A29, SLC25A3, SLC25A30, SLC25A31, SLC25A32, SLC25A33, SLC25A34, SLC25A35, SLC25A36, SLC25A37, SLC25A38, SLC25A39, SLC25A4, SLC25A40, SLC25A42, SLC25A44, SLC25A48, SLC25A5,
SLC25A51, SLC25A52, SLC25A53, SLC26A11, SLC26A2, SLC26A4, SLC26A5, SLC26A6, SLC26A7, SLC27A2, SLC27A4, SLC27A5, SLC27A6, SLC29A1, SLC29A2, SLC29A3, SLC29A4, SLC2A1, SLC2A10, SLC2A12, SLC2A13, SLC2A2, SLC2A3, SLC2A4, SLC2A4RG,
SLC2A6, SLC2A7, SLC2A8, SLC30A1, SLC30A10, SLC30A2, SLC30A4, SLC30A6, SLC30A7, SLC30A8, SLC30A9, SLC31A1, SLC31A2, SLC32A1, SLC33A1, SLC33A2, SLC34A3, SLC35A3, SLC35A4, SLC35A5, SLC35B3, SLC35B4, SLC35C1, SLC35D1, SLC35D2,
SLC35D3, SLC35D4, SLC35E1, SLC35E2A, SLC35E2B, SLC35E3, SLC35E4, SLC35F1, SLC35F2, SLC35F3, SLC35F5, SLC35F6, SLC35G1, SLC35G2, SLC35G6, SLC35H1, SLC36A2, SLC36A4, SLC37A1, SLC37A2, SLC37A3, SLC38A1, SLC38A10, SLC38A11, SLC38A12,
SLC38A2, SLC38A6, SLC39A1, SLC39A11, SLC39A14, SLC39A2, SLC39A3, SLC39A4, SLC39A6, SLC39A8, SLC39A9, SLC3A2, SLC40A1, SLC41A1, SLC41A2, SLC43A1, SLC44A1, SLC44A2, SLC44A3, SLC44A5, SLC45A1, SLC45A3, SLC45A4, SLC46A2, SLC46A3,
SLC47A1, SLC48A1, SLC49A3, SLC49A4, SLC4A1, SLC4A10, SLC4A11, SLC4A1AP, SLC4A4, SLC4A5, SLC4A7, SLC4A8, SLC50A1, SLC51A, SLC52A2, SLC52A3, SLC5A1, SLC5A2, SLC5A3, SLC5A5, SLC5A7, SLC60A1, SLC60A2, SLC61A1, SLC66A1,
SLC66A1LP, SLC66A2, SLC66A3, SLC67A2, SLC68A1, SLC6A11, SLC6A16, SLC6A17, SLC6A19, SLC6A20, SLC6A4, SLC6A5, SLC6A6, SLC6A8, SLC71A1, SLC71A2, SLC71A3P, SLC75A1, SLC7A1, SLC7A10, SLC7A11, SLC7A14, SLC7A2, SLC7A5, SLC7A6,
SLC7A6OS, SLC7A7, SLC7A8, SLC7A9, SLC8A1, SLC8A2, SLC8A3, SLC8B1, SLC9A1, SLC9A2, SLC9A4, SLC9A5, SLC9A6, SLC9A7, SLC9A8, SLC9A9, SLC9B1, SLC9D1, SLCO1B3, SLCO2B1, SLCO3A1, SLCO4A1, SLCO4C1, SLCO5A1, SLF1,
SLF2, SLFN11, SLFN12, SLFN13, SLFN14, SLFN5, SLIRP, SLIRP-OT1, SLIT1, SLIT2, SLIT3, SLITRK2, SLITRK5, SLK, SLPI, SLTM, SLU7, SLURP2, SLX4, SLX4IP, SLX9, SMAD2, SMAD3, SMAD4, SMAD5,
SMAD6, SMAD7, SMAD9, SMAGP, SMAP1, SMARCA1, SMARCA4, SMARCA5, SMARCAD1, SMARCAL1, SMARCC1, SMARCC2, SMARCD1, SMARCD2, SMC1A, SMC1B, SMC2, SMC3, SMC4, SMC5, SMCHD1, SMCO4, SMCP, SMCR8, SMG1,
SMG5, SMG6, SMG7, SMG9, SMIM1, SMIM10, SMIM10L1, SMIM10L2A, SMIM10L2B, SMIM11, SMIM11B, SMIM12, SMIM13, SMIM14, SMIM15, SMIM19, SMIM20, SMIM24, SMIM26, SMIM28, SMIM29, SMIM30, SMIM31, SMIM32, SMIM33,
SMIM35, SMIM39, SMIM41, SMIM5, SMIM7, SMIM8, SMKR1, SMNDC1, SMO, SMOC1, SMOC2, SMPD1, SMPD2, SMPD3, SMPD4, SMPDL3B, SMS, SMTNL1, SMU1, SMUG1, SMURF1, SMURF2, SMYD2, SMYD3, SMYD4,
SMYD5, SNAI1, SNAI2, SNAI3, SNAP23, SNAP25, SNAP29, SNAP47, SNAPC1, SNAPC2, SNAPC3, SNAPC4, SNAPC5, SNAPIN, SNCB, SNCG, SND1, SNED1, SNF8, SNIP1, SNN, SNPH, SNRK, SNRNP200, SNRNP25,
SNRNP40, SNRNP48, SNRNP70, SNRPA, SNRPA1, SNRPB, SNRPB2, SNRPC, SNRPD1, SNRPD2, SNRPD3, SNRPE, SNRPF, SNRPG, SNTA1, SNTG1, SNTG2, SNUPN, SNURF, SNW1, SNX1, SNX10, SNX11, SNX13, SNX14,
SNX15, SNX16, SNX17, SNX18, SNX19, SNX2, SNX20, SNX21, SNX22, SNX25, SNX27, SNX29, SNX3, SNX30, SNX31, SNX32, SNX33, SNX4, SNX5, SNX6, SNX7, SNX8, SOAT1, SOAT2, SOBP,
SOCS1, SOCS2, SOCS3, SOCS4, SOCS5, SOCS6, SOD1, SOD2, SOHLH1, SOHLH2, SON, SORBS1, SORBS2, SORCS1, SORCS2, SORCS3, SORD, SORL1, SORT1, SOS1, SOS2, SOST, SOWAHA, SOWAHB, SOWAHC,
SOWAHD, SOX1, SOX11, SOX12, SOX13, SOX17, SOX18, SOX2, SOX21, SOX3, SOX30, SOX4, SOX5, SOX7, SOX8, SP1, SP140L, SP2, SP3, SP4, SP5, SP6, SP7, SP8, SP9,
SPA17, SPAAR, SPACA1, SPACA5, SPACA6, SPACA9, SPACDR, SPAG1, SPAG16, SPAG17, SPAG4, SPAG5, SPAG6, SPAG7, SPAG8, SPAG9, SPARC, SPARCL1, SPAST, SPATA1, SPATA12, SPATA13, SPATA16, SPATA17, SPATA18,
SPATA2, SPATA20, SPATA22, SPATA24, SPATA25, SPATA2L, SPATA3, SPATA31G1, SPATA32, SPATA33, SPATA4, SPATA6, SPATA6L, SPATA8, SPATA9, SPATC1, SPATS1, SPATS2, SPC24, SPCS2, SPCS3, SPDEF, SPDL1, SPDYC, SPECC1,
SPECC1L, SPEF2, SPEG, SPEM2, SPEM3, SPEN, SPESP1, SPG11, SPG21, SPG7, SPHK2, SPHKAP, SPI1, SPIB, SPICE1, SPIDR, SPIN1, SPIN2B, SPIN4, SPINDOC, SPINK1, SPINK2, SPINK8, SPINT1, SPINT2,
SPINT3, SPIRE1, SPIRE2, SPMAP2, SPMAP2L, SPMIP4, SPMIP5, SPN, SPNS2, SPNS3, SPO11, SPOCD1, SPOCK2, SPON1, SPON2, SPOP, SPOPL, SPOUT1, SPP1, SPPL2A, SPPL2B, SPPL3, SPR, SPRED1, SPRED2,
SPRED3, SPRING, SPRR3, SPRY1, SPRY2, SPRY4, SPRYD3, SPRYD4, SPRYD7, SPSB1, SPSB2, SPSB4, SPTAN1, SPTB, SPTBN1, SPTBN4, SPTBN5, SPTLC1, SPTLC2, SPTSSA, SPTSSB, SPTY2D1, SQLE, SQSTM1, SRC,
SRCAP, SRD5A1, SRD5A2, SRD5A3, SREBF1, SREBF2, SREK1IP1, SRF, SRFBP1, SRGAP1, SRGAP3, SRGN, SRI, SRL, SRM, SRMS, SRP14, SRP19, SRP54, SRP68, SRP72, SRP9, SRPK1, SRPK2, SRPK3,
SRPRA, SRPRB, SRPX, SRR, SRRD, SRRM2, SRRM3, SRRM4, SRRM5, SRRT, SRSF1, SRSF10, SRSF11, SRSF12, SRSF2, SRSF3, SRSF4, SRSF5, SRSF6, SRSF7, SRSF8, SRSF9, SRXN1, SS18, SS18L1,
SS18L2, SSB, SSBP2, SSBP3, SSBP4, SSC5D, SSH1, SSH2, SSH3, SSNA1, SSPN, SSPOP, SSR2, SSR3, SSRP1, SST, SSTR1, SSTR2, SSTR3, SSTR4, SSTR5, SSU72, SSX2IP, ST13, ST20,
ST3GAL1, ST3GAL2, ST3GAL4, ST3GAL6, ST6GAL1, ST6GAL2, ST6GALNAC1, ST6GALNAC3, ST6GALNAC4, ST6GALNAC5, ST6GALNAC6, ST7, ST8SIA2, ST8SIA4, ST8SIA6, STAB1, STAC, STAC2, STAG1, STAG2, STAG3, STAM, STAM2, STAMBP, STAMBPL1,
STAP1, STAP2, STARD10, STARD13, STARD3, STARD3NL, STARD4, STARD5, STARD6, STARD7, STARD8, STARD9, STAT1, STAT2, STAT3, STAT5A, STAT5B, STAT6, STAU1, STAU2, STBD1, STC2, STEAP1, STEAP2, STEAP3,
STEAP4, STEEP1, STIL, STIM1, STIM2, STIMATE, STIMATE-MUSTN1, STING1, STIP1, STK10, STK11IP, STK16, STK17A, STK17B, STK26, STK3, STK31, STK32A, STK32B, STK32C, STK33, STK36, STK38, STK38L, STK4,
STK40, STKLD1, STMN3, STMND1, STMP1, STN1, STOM, STOML1, STOML2, STON2, STOX1, STOX2, STPG1, STPG2, STPG4, STRA6, STRA8, STRADA, STRAP, STRBP, STRIP2, STRN, STRN3, STRN4, STT3B,
STUB1, STUM, STX10, STX11, STX12, STX16, STX16-NPEPL1, STX17, STX18, STX19, STX1A, STX1B, STX2, STX4, STX5, STX6, STX7, STX8, STXBP1, STXBP2, STXBP3, STXBP4, STXBP5, STXBP5L, STXBP6,
STYK1, STYX, STYXL1, STYXL2, SUB1, SUCLA2, SUCLG2, SUCNR1, SUCO, SUDS3, SUFU, SUGCT, SUGP1, SUGP2, SUGT1, SULF2, SULT1A1, SULT1C2, SULT1C4, SULT2B1, SULT4A1, SULT6B1, SUMF1, SUMF2, SUMO1,
SUMO2, SUMO3, SUMO4, SUN1, SUN2, SUN5, SUOX, SUPT16H, SUPT20H, SUPT3H, SUPT4H1, SUPT5H, SUPT6H, SUPT7L, SUPV3L1, SURF1, SURF2, SURF4, SURF6, SUSD1, SUSD2, SUSD3, SUSD4, SUSD5, SUSD6,
SUV39H2, SUZ12, SV2A, SV2B, SV2C, SVBP, SVEP1, SVIL, SVIP, SWAP70, SWSAP1, SWT1, SYAP1, SYBU, SYCE2, SYCE3, SYCN, SYCP1, SYCP2, SYCP2L, SYCP3, SYDE1, SYDE2, SYF2, SYK,
SYMPK, SYN1, SYN2, SYN3, SYNCRIP, SYNDIG1, SYNDIG1L, SYNE2, SYNE3, SYNE4, SYNGR1, SYNGR2, SYNGR4, SYNJ1, SYNJ2, SYNJ2BP, SYNJ2BP-COX16, SYNPO, SYNPO2, SYP, SYPL1, SYPL2, SYS1, SYS1-DBNDD2, SYSRN,
SYT1, SYT10, SYT11, SYT12, SYT13, SYT14, SYT17, SYT2, SYT3, SYT5, SYT6, SYT7, SYT8, SYTL1, SYTL2, SYTL3, SYTL4, SYTL5, SYVN1, SZRD1, SZT2, TAAR1, TAAR6, TAB1, TAC4,
TACC3, TACO1, TACR1, TACR2, TACR3, TADA1, TADA2B, TADA3, TAF1, TAF11, TAF12, TAF13, TAF15, TAF1A, TAF1B, TAF1C, TAF1D, TAF2, TAF3, TAF4, TAF5, TAF5L, TAF6, TAF6L, TAF7,
TAF8, TAF9B, TAFA2, TAFA3, TAFA5, TAFAZZIN, TAGAP, TAGLN, TAL1, TALDO1, TAMALIN, TANC1, TANGO2, TANGO6, TANK, TAOK1, TAOK2, TAOK3, TAPBPL, TAPT1, TARBP1, TARBP2, TARS1, TARS2, TARS3,
TAS1R1, TAS1R3, TAS2R3, TASL, TASOR, TASOR2, TASP1, TATDN3, TAX1BP3, TBATA, TBC1D1, TBC1D10A, TBC1D10B, TBC1D10C, TBC1D12, TBC1D13, TBC1D14, TBC1D15, TBC1D16, TBC1D17, TBC1D2, TBC1D20, TBC1D22A, TBC1D22B, TBC1D23,
TBC1D24, TBC1D25, TBC1D2B, TBC1D30, TBC1D31, TBC1D32, TBC1D4, TBC1D5, TBC1D7, TBC1D8, TBC1D8B, TBC1D9, TBC1D9B, TBCB, TBCC, TBCCD1, TBCD, TBCE, TBCEL, TBK1, TBKBP1, TBL1X, TBL1XR1, TBL1Y, TBL2,
TBL3, TBP, TBPL1, TBR1, TBX1, TBX10, TBX15, TBX18, TBX19, TBX2, TBX20, TBX21, TBX3, TBX4, TBX5, TBX6, TBXA2R, TBXAS1, TBXT, TCAF1, TCAF2, TCAIM, TCAP, TCEA1, TCEA2,
TCEA3, TCEAL2, TCEANC, TCEANC2, TCERG1, TCERG1L, TCF12, TCF15, TCF20, TCF21, TCF24, TCF25, TCF3, TCF4, TCF7, TCF7L1, TCF7L2, TCFL5, TCHP, TCIM, TCIRG1, TCL1A, TCN1, TCN2, TCOF1,
TCP1, TCP10L, TCP11L1, TCP11L2, TCTA, TCTN1, TCTN2, TCTN3, TDG, TDP1, TDP2, TDRD1, TDRD10, TDRD12, TDRD15, TDRD3, TDRD5, TDRD6, TDRD7, TDRD9, TDRKH, TDRP, TEAD1, TEAD2, TEAD3,
TEAD4, TEC, TECPR1, TECPR2, TECR, TECRL, TEDC1, TEDC2, TEF, TEFM, TEKT1, TEKT2, TEKT3, TEKTIP1, TELO2, TEN1, TENM3, TENM4, TENT2, TENT4A, TENT4B, TENT5A, TENT5B, TENT5C, TENT5D,
TEP1, TEPSIN, TERB1, TERB2, TERF1, TERF2IP, TERT, TES, TESC, TESK1, TESK2, TESMIN, TESPA1, TET1, TET3, TEX10, TEX12, TEX13C, TEX14, TEX15, TEX19, TEX2, TEX22, TEX26, TEX261,
TEX264, TEX29, TEX30, TEX35, TEX36, TEX38, TEX47, TEX48, TEX52, TEX54, TEX55, TEX56P, TEX9, TFAM, TFAP2A, TFAP2C, TFAP2E, TFAP4, TFB1M, TFB2M, TFCP2, TFCP2L1, TFDP1, TFDP2, TFDP3,
TFE3, TFEC, TFF1, TFF2, TFF3, TFG, TFIP11, TFR2, TFRC, TGDS, TGFA, TGFB1, TGFB2, TGFB3, TGFBI, TGFBR2, TGFBR3L, TGFBRAP1, TGIF2, TGIF2-RAB5IF, TGM2, TGM6, TGOLN2, TGS1, TH,
THADA, THAP1, THAP10, THAP11, THAP12, THAP2, THAP4, THAP5, THAP6, THAP7, THAP8, THAP9, THBD, THBS1, THBS3, THBS4, THEM4, THEM6, THEMIS2, THG1L, THNSL1, THNSL2, THOC1, THOC2, THOC6,
THOC7, THOP1, THPO, THRAP3, THSD1, THSD4, THSD7A, THSD7B, THSD8, THTPA, THUMPD1, THUMPD2, THUMPD3, THYN1, TIA1, TIAL1, TICAM1, TICAM2, TICRR, TIE1, TIFA, TIFAB, TIGAR, TIGD1, TIGD2,
TIGD3, TIGD4, TIGD6, TIGD7, TIMCC, TIMELESS, TIMM10, TIMM10B, TIMM13, TIMM17A, TIMM17B, TIMM21, TIMM23, TIMM23B, TIMM29, TIMM44, TIMM8A, TIMM8B, TIMM9, TIMMDC1, TIMP1, TIMP2, TIMP3, TINAGL1, TINCR,
TINF2, TIPE1, TIPE2, TIPIN, TIPRL, TIRAP, TJAP1, TJP2, TJP3, TK1, TK2, TKFC, TKT, TKTL1, TKTL2, TLCD1, TLCD3A, TLCD3B, TLCD4, TLCD4-RWDD3, TLCD5, TLDC2, TLE1, TLE3, TLE4,
TLE6, TLL2, TLN1, TLN2, TLNRD1, TLR1, TLR2, TLR3, TLR5, TLR6, TLR7, TLR9, TLX3, TM2D1, TM2D2, TM2D3, TM4SF1, TM4SF19, TM4SF5, TM6SF1, TM6SF2, TM7SF2, TM7SF3, TM9SF1, TM9SF3,
TM9SF4, TMA16, TMA7, TMBIM1, TMBIM4, TMBIM6, TMC3, TMC5, TMC6, TMC7, TMC8, TMCC1, TMCC2, TMCC3, TMCO1, TMCO2, TMCO4, TMCO6, TMED1, TMED10, TMED2, TMED3, TMED4, TMED5, TMED7,
TMED8, TMED9, TMEFF1, TMEFF2, TMEM101, TMEM102, TMEM106A, TMEM106B, TMEM106C, TMEM107, TMEM108, TMEM109, TMEM11, TMEM115, TMEM116, TMEM117, TMEM119, TMEM120A, TMEM120B, TMEM121, TMEM121B, TMEM123, TMEM125, TMEM126A, TMEM126B,
TMEM127, TMEM128, TMEM129, TMEM131, TMEM131L, TMEM132A, TMEM132B, TMEM132C, TMEM132D, TMEM132E, TMEM134, TMEM135, TMEM138, TMEM139, TMEM140, TMEM141, TMEM143, TMEM145, TMEM147, TMEM14A, TMEM14B, TMEM14C, TMEM150A, TMEM151A, TMEM151B,
TMEM154, TMEM158, TMEM160, TMEM161A, TMEM163, TMEM164, TMEM165, TMEM167A, TMEM168, TMEM169, TMEM17, TMEM170B, TMEM171, TMEM175, TMEM176A, TMEM176B, TMEM177, TMEM178B, TMEM179B, TMEM18, TMEM181, TMEM182, TMEM183A, TMEM184B, TMEM184C,
TMEM185A, TMEM185B, TMEM186, TMEM187, TMEM190, TMEM198, TMEM200A, TMEM200B, TMEM200C, TMEM201, TMEM203, TMEM204, TMEM205, TMEM208, TMEM210, TMEM214, TMEM215, TMEM217, TMEM218, TMEM221, TMEM222, TMEM223, TMEM225B, TMEM229A, TMEM230,
TMEM231, TMEM232, TMEM234, TMEM235, TMEM237, TMEM238, TMEM239, TMEM240, TMEM242, TMEM243, TMEM245, TMEM247, TMEM248, TMEM25, TMEM250, TMEM253, TMEM254, TMEM256, TMEM256-PLSCR3, TMEM258, TMEM259, TMEM26, TMEM260, TMEM263, TMEM265,
TMEM266, TMEM267, TMEM268, TMEM269, TMEM270, TMEM271, TMEM272, TMEM273, TMEM275, TMEM278, TMEM33, TMEM35B, TMEM38A, TMEM38B, TMEM39A, TMEM41A, TMEM41B, TMEM42, TMEM43, TMEM44, TMEM45A, TMEM45B, TMEM47, TMEM50A, TMEM52,
TMEM53, TMEM54, TMEM59, TMEM59L, TMEM60, TMEM61, TMEM62, TMEM63A, TMEM63B, TMEM63C, TMEM64, TMEM65, TMEM67, TMEM68, TMEM69, TMEM70, TMEM71, TMEM72, TMEM74, TMEM74B, TMEM79, TMEM80, TMEM82, TMEM86A, TMEM86B,
TMEM87A, TMEM87B, TMEM88, TMEM89, TMEM8B, TMEM9, TMEM91, TMEM92, TMEM94, TMEM95, TMEM97, TMEM98, TMEM9B, TMF1, TMIE, TMIGD1, TMIGD2, TMOD1, TMOD2, TMOD3, TMOD4, TMPO, TMPPE, TMPRSS11B, TMPRSS11D,
TMPRSS11F, TMPRSS12, TMPRSS13, TMPRSS2, TMPRSS3, TMPRSS6, TMPRSS7, TMSB10, TMSB15A, TMSB15B, TMSB4X, TMSB4Y, TMT1B, TMTC2, TMTC3, TMTC4, TMUB1, TMUB2, TMX1, TMX2, TMX3, TMX4, TNC, TNFAIP1, TNFAIP2,
TNFAIP3, TNFAIP8, TNFRSF10A, TNFRSF10B, TNFRSF10D, TNFRSF11A, TNFRSF11B, TNFRSF12A, TNFRSF13B, TNFRSF13C, TNFRSF17, TNFRSF1A, TNFRSF1B, TNFRSF21, TNFRSF25, TNFRSF4, TNFRSF6B, TNFRSF8, TNFRSF9, TNFSF10, TNFSF12, TNFSF13, TNFSF18, TNFSF8, TNFSF9,
TNIK, TNIP1, TNIP2, TNIP3, TNKS, TNKS2, TNNC1, TNNC2, TNNI1, TNNI2, TNNI3, TNNI3K, TNNT2, TNNT3, TNPO1, TNPO2, TNPO3, TNRC18, TNRC6B, TNRC6C, TNS1, TNS2, TOB1, TOB2, TOGARAM1,
TOLLIP, TOM1L2, TOMM20, TOMM20L, TOMM22, TOMM34, TOMM40, TOMM40L, TOMM5, TOMM6, TOMM7, TOMM70, TONSL, TOP1, TOP1MT, TOP2A, TOP2B, TOP3A, TOP3B, TOP6BL, TOPAZ1, TOPBP1, TOPORS, TOR1A, TOR1AIP1,
TOR1AIP2, TOR1B, TOR2A, TOR3A, TOR4A, TOX, TOX2, TOX4, TP53, TP53BP1, TP53BP2, TP53I13, TP53INP1, TP53INP2, TP53RK, TP53TG5, TP73, TPBGL, TPCN1, TPCN2, TPD52, TPD52L2, TPGS1, TPGS2, TPH1,
TPH2, TPI1, TPK1, TPM1, TPM2, TPM4, TPMT, TPP1, TPP2, TPPP, TPPP3, TPR, TPRA1, TPRG1L, TPRKB, TPRN, TPSAB1, TPSB2, TPSD1, TPSG1, TPST1, TPST2, TPT1, TPTE, TPX2,
TRA2A, TRA2B, TRABD, TRABD2A, TRABD2B, TRADD, TRAF1, TRAF2, TRAF3, TRAF3IP2, TRAF3IP3, TRAF4, TRAF5, TRAF6, TRAF7, TRAFD1, TRAIP, TRAJ22, TRAJ23, TRAJ40, TRAJ6, TRAJ7, TRAK1, TRAK2, TRAM1,
TRAM1L1, TRAM2, TRANK1, TRAP1, TRAPPC1, TRAPPC10, TRAPPC11, TRAPPC12, TRAPPC13, TRAPPC14, TRAPPC2, TRAPPC2B, TRAPPC2L, TRAPPC3, TRAPPC4, TRAPPC5, TRAPPC6A, TRAPPC6B, TRAPPC9, TRARG1, TRAT1, TRAV1-2, TRAV10, TRAV12-3, TRAV13-1,
TRAV13-2, TRAV14DV4, TRAV17, TRAV18, TRAV19, TRAV2, TRAV21, TRAV22, TRAV26-2, TRAV3, TRAV36DV7, TRAV4, TRAV5, TRAV6, TRAV8-3, TRAV8-4, TRAV8-6, TRAV8-7, TRAV9-2, TRDJ1, TRDV1, TRDV3, TREH, TREM1, TREM2,
TREML1, TREML2, TRERF1, TREX1, TREX2, TRGJP, TRGJP1, TRGJP2, TRGV1, TRGV4, TRGV8, TRGV9, TRIAP1, TRIB1, TRIB2, TRIB3, TRIL, TRIM11, TRIM13, TRIM14, TRIM16, TRIM17, TRIM2, TRIM21, TRIM22,
TRIM24, TRIM25, TRIM28, TRIM3, TRIM32, TRIM33, TRIM35, TRIM36, TRIM37, TRIM38, TRIM4, TRIM41, TRIM44, TRIM46, TRIM47, TRIM50, TRIM52, TRIM56, TRIM58, TRIM59, TRIM6-TRIM34, TRIM60, TRIM61, TRIM62, TRIM63,
TRIM65, TRIM66, TRIM67, TRIM68, TRIM7, TRIM71, TRIM8, TRIO, TRIOBP, TRIP10, TRIP11, TRIP13, TRIP4, TRIP6, TRIR, TRIT1, TRMO, TRMT1, TRMT10A, TRMT10B, TRMT10C, TRMT11, TRMT112, TRMT13, TRMT1L,
TRMT2A, TRMT2B, TRMT5, TRMT6, TRMT61A, TRMT61B, TRNAU1AP, TRNP1, TRNT1, TROAP, TRPA1, TRPC1, TRPC3, TRPC4AP, TRPM2, TRPM3, TRPM4, TRPM7, TRPS1, TRPT1, TRPV2, TRPV3, TRPV4, TRUB1, TRUB2,
TSACC, TSC2, TSC22D1, TSC22D2, TSC22D4, TSEN15, TSEN2, TSEN54, TSFM, TSG101, TSGA10, TSHR, TSHZ1, TSHZ2, TSHZ3, TSLIG1, TSLIG2, TSLIG3A, TSLIG3B, TSLIG3C, TSN, TSNARE1, TSNAX, TSNAX-DISC1, TSNAXIP1,
TSPAN10, TSPAN11, TSPAN12, TSPAN13, TSPAN14, TSPAN15, TSPAN16, TSPAN17, TSPAN18, TSPAN19, TSPAN2, TSPAN3, TSPAN31, TSPAN32, TSPAN33, TSPAN4, TSPAN5, TSPAN7, TSPAN9, TSPEAR, TSPO, TSPOAP1, TSPYL1, TSPYL2, TSPYL4,
TSPYL5, TSR1, TSR2, TSR3, TSSC4, TSSK3, TSSK4, TSSK6, TST, TSTD1, TSTD2, TTBK1, TTBK2, TTC1, TTC12, TTC13, TTC14, TTC16, TTC17, TTC19, TTC21A, TTC21B, TTC22, TTC23, TTC23L,
TTC27, TTC28, TTC29, TTC3, TTC31, TTC32, TTC33, TTC34, TTC38, TTC39A, TTC39B, TTC4, TTC5, TTC6, TTC7A, TTC7B, TTC8, TTC9, TTC9B, TTC9C, TTF1, TTF2, TTI1, TTI2, TTK,
TTL, TTLL1, TTLL10, TTLL11, TTLL12, TTLL13, TTLL4, TTLL6, TTLL7, TTLL8, TTLL9, TTN, TTPA, TTPAL, TTR, TTYH2, TTYH3, TUB, TUBA1A, TUBA1B, TUBA1C, TUBA3C, TUBA3D, TUBA4A, TUBA4B,
TUBA8, TUBAL3, TUBB2A, TUBB3, TUBB4B, TUBB6, TUBB8, TUBD1, TUBE1, TUBG1, TUBG2, TUBGCP3, TUBGCP6, TUFM, TUFT1, TULP2, TULP3, TULP4, TUNAR, TUSC1, TUSC2, TUT1, TUT4, TUT7, TVP23A,
TWF1, TWF2, TWIST1, TWIST2, TWNK, TWSG1, TXK, TXLNA, TXLNB, TXLNG, TXN, TXN2, TXNDC11, TXNDC12, TXNDC15, TXNDC16, TXNDC17, TXNDC5, TXNIP, TXNL1, TXNL4A, TXNRD1, TXNRD2, TXNRD3, TYK2,
TYMP, TYMS, TYRO3, TYROBP, TYSND1, TYW1, TYW1B, TYW2, TYW3, TYW5, TZMP1, U2AF1L4, U2AF2, U2SURP, UACA, UAP1, UAP1L1, UBA1, UBA2, UBA3, UBA52, UBA6, UBA7, UBAC1, UBAC2,
UBALD1, UBALD2, UBAP1, UBAP2, UBASH3A, UBASH3B, UBB, UBC, UBE2A, UBE2B, UBE2C, UBE2D1, UBE2D3, UBE2D4, UBE2E1, UBE2E2, UBE2F, UBE2F-SCLY, UBE2G1, UBE2G2, UBE2H, UBE2I, UBE2J1, UBE2J2, UBE2K,
UBE2L5, UBE2L6, UBE2M, UBE2N, UBE2O, UBE2Q1, UBE2Q2, UBE2QL1, UBE2R2, UBE2S, UBE2T, UBE2U, UBE2V1, UBE2V2, UBE2W, UBE2Z, UBE3A, UBE3B, UBE3C, UBE3D, UBE4A, UBE4B, UBFD1, UBIAD1, UBL3,
UBL4A, UBL5, UBL7, UBLCP1, UBOX5, UBP1, UBQLN1, UBQLN2, UBQLN4, UBR1, UBR2, UBR3, UBR4, UBR5, UBTD1, UBTD2, UBTF, UBXN1, UBXN10, UBXN2A, UBXN2B, UBXN4, UBXN6, UBXN7, UCHL3,
UCHL5, UCK1, UCK2, UCKL1, UCN2, UCP1, UCP2, UCP3, UEVLD, UFD1, UFL1, UFM1, UFSP1, UFSP2, UGCG, UGDH, UGGT1, UGGT2, UGP2, UGT1A6, UGT2B11, UGT2B7, UGT3A2, UGT8, UHRF2,
UIMC1, ULBP1, ULBP2, ULBP3, ULK1, ULK2, ULK3, ULK4, UMAD1, UMODL1, UMPS, UNC119, UNC119B, UNC13A, UNC13B, UNC13D, UNC45A, UNC50, UNC5A, UNC5B, UNC5C, UNC5D, UNC80, UNCX, UNG,
UNK, UNKL, UPF1, UPF2, UPF3A, UPF3B, UPK1A, UPK1B, UPK2, UPK3A, UPK3BL1, UPP1, UPP2, UPRT, UQCC1, UQCC2, UQCC4, UQCC5, UQCC6, UQCR10, UQCR11, UQCRB, UQCRC2, UQCRH, UQCRQ,
URB1, URB2, URGCP, URGCP-MRPS24, URM1, UROC1, UROD, UROS, USB1, USE1, USF1, USF2, USF3, USH1C, USH1G, USHBP1, USO1, USP1, USP10, USP12, USP13, USP14, USP15, USP16, USP18,
USP19, USP2, USP20, USP21, USP22, USP24, USP25, USP27X, USP28, USP29, USP3, USP30, USP31, USP32, USP33, USP34, USP35, USP36, USP37, USP38, USP39, USP4, USP40, USP42, USP43,
USP44, USP46, USP47, USP48, USP49, USP5, USP50, USP51, USP53, USP54, USP6, USP6NL, USP8, USP9X, USPL1, UST, UTF1, UTP11, UTP14A, UTP14C, UTP15, UTP18, UTP20, UTP23, UTP25,
UTP3, UTP4, UTP6, UTRN, UTS2R, UVRAG, UVSSA, UXS1, UXT, VAC14, VAMP1, VAMP2, VAMP3, VAMP4, VAMP5, VAMP8, VANGL1, VANGL2, VAPA, VAPB, VASH1, VASH2, VASP, VAT1, VAT1L,
VAV1, VAV2, VAV3, VAX1, VAX2, VCAM1, VCAN, VCF2, VCL, VCPIP1, VCPKMT, VDAC1, VDAC2, VDAC3, VDR, VEGFA, VEGFB, VEGFC, VENTX, VEZF1, VEZT, VGF, VGLL2, VGLL3, VGLL4,
VILL, VIM, VIPAS39, VIPR1, VIPR2, VIRMA, VKORC1, VKORC1L1, VLDLR, VMA12, VMA22, VMAC, VMO1, VMP1, VNN1, VNN2, VNN3P, VOPP1, VPREB1, VPS11, VPS13A, VPS13B, VPS13C, VPS13D, VPS16,
VPS18, VPS25, VPS26A, VPS26B, VPS26C, VPS28, VPS29, VPS33A, VPS33B, VPS35, VPS35L, VPS36, VPS37A, VPS37B, VPS37C, VPS37D, VPS39, VPS45, VPS4A, VPS4B, VPS50, VPS53, VPS54, VPS72, VPS8,
VPS9D1, VRK1, VRK3, VRTN, VSIG10, VSIG10L, VSIG2, VSIG4, VSIG8, VSIR, VSNL1, VSTM2A, VSTM2B, VSTM2L, VSTM4, VSTM5, VSX1, VTA1, VTI1A, VTI1B, VTN, VWA1, VWA2, VWA3B, VWA5A,
VWA5B2, VWA8, VWC2, VWC2L, VWCE, VWDE, VWF, VXN, WAC, WAPL, WARS1, WARS2, WAS, WASF1, WASF2, WASF3, WASHC1, WASHC2A, WASHC2C, WASHC3, WASHC4, WASHC5, WASL, WBP1, WBP11,
WBP1L, WBP2NL, WBP4, WDCP, WDFY1, WDFY2, WDFY3, WDFY4, WDHD1, WDR1, WDR11, WDR12, WDR17, WDR18, WDR19, WDR20, WDR24, WDR25, WDR27, WDR3, WDR31, WDR33, WDR35, WDR37, WDR38,
WDR4, WDR43, WDR44, WDR45, WDR45B, WDR47, WDR48, WDR5, WDR53, WDR54, WDR55, WDR59, WDR5B, WDR6, WDR62, WDR7, WDR70, WDR73, WDR74, WDR75, WDR76, WDR77, WDR82, WDR83, WDR86,
WDR87, WDR88, WDR89, WDR90, WDR91, WDR93, WDSUB1, WDTC1, WEE1, WFDC1, WFDC10A, WFDC2, WFDC3, WFDC5, WFIKKN1, WFS1, WHAMM, WHRN, WIF1, WIPF1, WIPF2, WIPF3, WIPI1, WIPI2, WIZ,
WNK1, WNK2, WNK3, WNK4, WNT1, WNT10A, WNT10B, WNT11, WNT16, WNT2, WNT2B, WNT3A, WNT5A, WNT5B, WNT6, WNT7A, WNT7B, WNT8A, WNT9A, WRAP53, WRAP73, WRN, WRNIP1, WSB1, WSB2,
WSCD2, WT1, WTIP, WWC1, WWC2, WWC3, WWOX, WWP1, WWP2, WWTR1, XAB2, XBP1, XDH, XIAP, XIRP2, XK, XKR4, XKR5, XKR6, XKR7, XKR9, XKRX, XPA, XPC, XPNPEP1,
XPNPEP3, XPO1, XPO4, XPO5, XPO6, XPO7, XPOT, XPR1, XRCC1, XRCC2, XRCC3, XRCC4, XRCC6, XRN1, XRN2, XRRA1, XTBD1, XXYLT1, XYLB, XYLT1, XYLT2, YAE1, YAF2, YAP1, YARS1,
YARS2, YBEY, YBX1, YBX2, YBX3, YDJC, YEATS2, YEATS4, YES1, YIF1A, YIF1B, YIPF1, YIPF2, YIPF3, YIPF4, YIPF5, YIPF7, YJEFN3, YJU2, YJU2B, YKT6, YLPM1, YME1L1, YOD1, YPEL1,
YPEL2, YPEL4, YPEL5, YRDC, YTHDC2, YTHDF1, YTHDF2, YTHDF3, YWHAB, YWHAG, YWHAH, YWHAQ, YWHAZ, YY1, YY1AP1, ZACN, ZAP70, ZAR1, ZAR1L, ZBED11, ZBED3, ZBED4, ZBED5, ZBED6, ZBED8,
ZBED8L, ZBP1, ZBTB1, ZBTB10, ZBTB14, ZBTB16, ZBTB17, ZBTB18, ZBTB2, ZBTB20, ZBTB21, ZBTB24, ZBTB25, ZBTB26, ZBTB3, ZBTB32, ZBTB33, ZBTB34, ZBTB35, ZBTB37, ZBTB39, ZBTB4, ZBTB40, ZBTB41, ZBTB42,
ZBTB43, ZBTB44, ZBTB45, ZBTB46, ZBTB47, ZBTB48, ZBTB49, ZBTB5, ZBTB6, ZBTB7A, ZBTB7B, ZBTB8A, ZBTB8B, ZC2HC1A, ZC2HC1C, ZC3H10, ZC3H11A, ZC3H11B, ZC3H11D, ZC3H12A, ZC3H12C, ZC3H12D, ZC3H13, ZC3H14, ZC3H15,
ZC3H18, ZC3H4, ZC3H6, ZC3H7A, ZC3H7B, ZC3H8, ZC3HAV1, ZC3HAV1L, ZC3HC1, ZC4H2, ZCCHC10, ZCCHC12, ZCCHC13, ZCCHC14, ZCCHC17, ZCCHC2, ZCCHC24, ZCCHC4, ZCCHC7, ZCCHC8, ZCCHC9, ZCRB1, ZCWPW1, ZCWPW2, ZDBF2,
ZDHHC11, ZDHHC12, ZDHHC13, ZDHHC14, ZDHHC16, ZDHHC18, ZDHHC19, ZDHHC2, ZDHHC20, ZDHHC21, ZDHHC23, ZDHHC24, ZDHHC3, ZDHHC4, ZDHHC5, ZDHHC6, ZDHHC7, ZDHHC8, ZDHHC9, ZEB1, ZEB2, ZER1, ZFAND1, ZFAND3, ZFAND4,
ZFAND5, ZFAND6, ZFAT, ZFHX2, ZFHX4, ZFP1, ZFP14, ZFP2, ZFP28, ZFP3, ZFP30, ZFP36, ZFP36L1, ZFP36L2, ZFP37, ZFP41, ZFP42, ZFP62, ZFP69, ZFP69B, ZFP82, ZFP90, ZFP91, ZFP91-CNTF, ZFPL1,
ZFPM1, ZFPM2, ZFR, ZFR2, ZFTA, ZFTRAF1, ZFY, ZFYVE1, ZFYVE16, ZFYVE19, ZFYVE21, ZFYVE26, ZFYVE27, ZFYVE28, ZFYVE9, ZG16B, ZGPAT, ZGRF1, ZHX1, ZHX1-C8orf76, ZHX2, ZHX3, ZIC1, ZIC2, ZIC3,
ZIC5, ZIM2, ZKSCAN1, ZKSCAN2, ZKSCAN3, ZKSCAN4, ZKSCAN5, ZKSCAN7, ZKSCAN8, ZMAT1, ZMAT3, ZMAT5, ZMIZ1, ZMIZ2, ZMPSTE24, ZMYM1, ZMYM2, ZMYM3, ZMYM4, ZMYM5, ZMYM6, ZMYND12, ZMYND15, ZMYND19, ZMYND8,
ZNF10, ZNF101, ZNF106, ZNF107, ZNF117, ZNF12, ZNF121, ZNF124, ZNF132, ZNF133, ZNF134, ZNF135, ZNF136, ZNF138, ZNF14, ZNF141, ZNF142, ZNF143, ZNF146, ZNF148, ZNF16, ZNF160, ZNF165, ZNF169, ZNF17,
ZNF174, ZNF175, ZNF177, ZNF18, ZNF180, ZNF181, ZNF182, ZNF184, ZNF185, ZNF189, ZNF19, ZNF195, ZNF197, ZNF2, ZNF20, ZNF202, ZNF205, ZNF207, ZNF211, ZNF212, ZNF213, ZNF214, ZNF215, ZNF217, ZNF219,
ZNF221, ZNF222, ZNF223, ZNF224, ZNF226, ZNF227, ZNF229, ZNF230, ZNF232, ZNF233, ZNF234, ZNF235, ZNF236, ZNF239, ZNF24, ZNF248, ZNF25, ZNF250, ZNF251, ZNF253, ZNF254, ZNF256, ZNF26, ZNF260, ZNF263,
ZNF264, ZNF266, ZNF267, ZNF268, ZNF273, ZNF274, ZNF275, ZNF276, ZNF277, ZNF28, ZNF280C, ZNF281, ZNF282, ZNF283, ZNF284, ZNF285, ZNF286A, ZNF286B, ZNF287, ZNF292, ZNF296, ZNF3, ZNF30, ZNF300, ZNF302,
ZNF304, ZNF316, ZNF317, ZNF318, ZNF319, ZNF32, ZNF320, ZNF321P, ZNF322, ZNF324, ZNF324B, ZNF326, ZNF329, ZNF331, ZNF333, ZNF334, ZNF335, ZNF337, ZNF33A, ZNF33B, ZNF34, ZNF343, ZNF345, ZNF346, ZNF347,
ZNF35, ZNF350, ZNF354A, ZNF354B, ZNF354C, ZNF358, ZNF362, ZNF365, ZNF366, ZNF367, ZNF37A, ZNF382, ZNF383, ZNF384, ZNF385A, ZNF385B, ZNF385C, ZNF391, ZNF394, ZNF395, ZNF396, ZNF397, ZNF398, ZNF404, ZNF407,
ZNF408, ZNF41, ZNF410, ZNF414, ZNF415, ZNF416, ZNF417, ZNF418, ZNF419, ZNF420, ZNF423, ZNF425, ZNF426, ZNF428, ZNF43, ZNF431, ZNF432, ZNF433, ZNF436, ZNF438, ZNF439, ZNF44, ZNF440, ZNF441, ZNF442,
ZNF443, ZNF445, ZNF446, ZNF449, ZNF45, ZNF454, ZNF460, ZNF461, ZNF462, ZNF467, ZNF470, ZNF471, ZNF473, ZNF48, ZNF480, ZNF483, ZNF484, ZNF485, ZNF486, ZNF487, ZNF488, ZNF490, ZNF491, ZNF492, ZNF493,
ZNF496, ZNF497, ZNF500, ZNF501, ZNF502, ZNF503, ZNF506, ZNF507, ZNF510, ZNF511, ZNF511-PRAP1, ZNF512, ZNF512B, ZNF513, ZNF514, ZNF516, ZNF517, ZNF518A, ZNF518B, ZNF519, ZNF521, ZNF524, ZNF525, ZNF526, ZNF527,
ZNF528, ZNF529, ZNF530, ZNF534, ZNF536, ZNF540, ZNF543, ZNF544, ZNF547, ZNF548, ZNF549, ZNF550, ZNF551, ZNF552, ZNF554, ZNF555, ZNF556, ZNF557, ZNF558, ZNF560, ZNF561, ZNF562, ZNF563, ZNF564, ZNF565,
ZNF566, ZNF567, ZNF568, ZNF569, ZNF57, ZNF570, ZNF571, ZNF572, ZNF573, ZNF575, ZNF576, ZNF578, ZNF579, ZNF580, ZNF581, ZNF582, ZNF584, ZNF585A, ZNF585B, ZNF586, ZNF587, ZNF587B, ZNF589, ZNF592, ZNF593,
ZNF594, ZNF597, ZNF598, ZNF599, ZNF600, ZNF605, ZNF607, ZNF608, ZNF609, ZNF610, ZNF611, ZNF613, ZNF615, ZNF616, ZNF618, ZNF619, ZNF620, ZNF621, ZNF622, ZNF623, ZNF624, ZNF625, ZNF625-ZNF20, ZNF627, ZNF628,
ZNF629, ZNF630, ZNF638, ZNF639, ZNF644, ZNF646, ZNF649, ZNF652, ZNF653, ZNF654, ZNF655, ZNF664, ZNF667, ZNF668, ZNF669, ZNF670, ZNF670-ZNF695, ZNF671, ZNF672, ZNF674, ZNF675, ZNF677, ZNF678, ZNF680, ZNF681,
ZNF682, ZNF683, ZNF684, ZNF687, ZNF689, ZNF69, ZNF691, ZNF692, ZNF695, ZNF696, ZNF697, ZNF699, ZNF7, ZNF70, ZNF700, ZNF703, ZNF704, ZNF705A, ZNF706, ZNF708, ZNF709, ZNF71, ZNF710, ZNF711, ZNF713,
ZNF714, ZNF717, ZNF718, ZNF721, ZNF724, ZNF726, ZNF730, ZNF732, ZNF736, ZNF737, ZNF738, ZNF74, ZNF740, ZNF746, ZNF747, ZNF749, ZNF75A, ZNF75D, ZNF761, ZNF763, ZNF764, ZNF766, ZNF768, ZNF77, ZNF770,
ZNF771, ZNF772, ZNF773, ZNF774, ZNF775, ZNF776, ZNF778, ZNF780A, ZNF780B, ZNF781, ZNF782, ZNF783, ZNF784, ZNF785, ZNF786, ZNF787, ZNF788P, ZNF789, ZNF79, ZNF790, ZNF791, ZNF792, ZNF793, ZNF799, ZNF8,
ZNF804A, ZNF804B, ZNF805, ZNF808, ZNF81, ZNF813, ZNF814, ZNF816, ZNF821, ZNF823, ZNF827, ZNF829, ZNF83, ZNF830, ZNF835, ZNF836, ZNF837, ZNF839, ZNF84, ZNF841, ZNF843, ZNF844, ZNF845, ZNF846, ZNF850,
ZNF852, ZNF853, ZNF860, ZNF862, ZNF865, ZNF878, ZNF879, ZNF880, ZNF888, ZNF891, ZNF91, ZNF92, ZNFX1, ZNHIT1, ZNHIT2, ZNHIT6, ZNRD2, ZNRF1, ZNRF2, ZNRF3, ZP1, ZP3, ZPBP2, ZPR1, ZRANB1,
ZRANB2, ZRANB3, ZRSR2, ZSCAN1, ZSCAN10, ZSCAN12, ZSCAN16, ZSCAN18, ZSCAN2, ZSCAN20, ZSCAN21, ZSCAN22, ZSCAN23, ZSCAN25, ZSCAN29, ZSCAN30, ZSCAN31, ZSCAN32, ZSCAN5A, ZSWIM1, ZSWIM2, ZSWIM3, ZSWIM4, ZSWIM6, ZSWIM7,
ZSWIM8, ZSWIM9, ZUP1, ZW10, ZWILCH, ZWINT, ZXDB, ZXDC, ZYG11A, ZYG11B, ZYX, ZZEF1, ZZZ3

Transcription factor: KCNH2 (potassium voltage-gated channel subfamily H member 2)
